Gene list: 19010929-TableS2
Species: Homo sapiens
Database: Harmonizome dataset GeneSigDB Published Gene Signatures
Study: PMID:19010929
Link: http://genesigdb.org/genesigdb/signaturedetail.jsp?signatureId=19010929-TableS2
Set type: PubMedID
Association: gene-PubMedID associations by PubMedID of publication reporting gene signature
Measurement: association by data aggregation

Genes (32):
- TUBA4A (tubulin alpha 4a)
- CCL4 (C-C motif chemokine ligand 4)
- LIG3 (DNA ligase 3)
- POLB (DNA polymerase beta)
- TLK1 (tousled like kinase 1)
- ECT2 (epithelial cell transforming 2)
- APP (amyloid beta precursor protein)
- PTPRB (protein tyrosine phosphatase receptor type B)
- STIM1 (stromal interaction molecule 1)
- HMGA1 (high mobility group AT-hook 1)
- UTRN (utrophin)
- PLD1 (phospholipase D1)
- BTC (betacellulin)
- BCAS1 (brain enriched myelin associated protein 1)
- VLDLR (very low density lipoprotein receptor)
- FN1 (fibronectin 1)
- HMMR (hyaluronan mediated motility receptor)
- DNMT3B (DNA methyltransferase 3 beta)
- SYNE2 (spectrin repeat containing nuclear envelope protein 2)
- F3 (coagulation factor III, tissue factor)
- FGFR2 (fibroblast growth factor receptor 2)
- PAXIP1 (PAX interacting protein 1)
- SHC1 (SHC adaptor protein 1)
- MCL1 (MCL1 apoptosis regulator, BCL2 family member)
- FANCA (FA complementation group A)
- DSC3 (desmocollin 3)
- INSR (insulin receptor)
- ADAM15 (ADAM metallopeptidase domain 15)
- NOTCH3 (notch receptor 3)
- LIG4 (DNA ligase 4)
- DDR1 (discoidin domain receptor tyrosine kinase 1)
- RUNX2 (RUNX family transcription factor 2)
